# PIM2

Organism: Homo sapiens
Source: miEAA, miRTarBase mature

microRNAs (21):
- hsa-miR-4768-3p
- hsa-miR-940
- hsa-miR-3616-3p
- hsa-miR-5703
- hsa-miR-4434
- hsa-miR-8064
- hsa-miR-4673
- hsa-miR-26b-5p
- hsa-miR-6856-5p
- hsa-miR-4722-5p
- hsa-miR-4514
- hsa-miR-6893-5p
- hsa-miR-4692
- hsa-miR-4645-5p
- hsa-miR-4516
- hsa-miR-5197-3p
- hsa-miR-6758-5p
- hsa-miR-24-3p
- hsa-miR-1253
- hsa-miR-1226-3p
- hsa-miR-6808-5p
